# Abdomen distended

Organism: Homo sapiens
Source: Enrichr library DisGeNET
Set type: genes associated with a disease
Resource: https://www.disgenet.org

Genes (62):
ACTG2, BRCA1, COL2A1, DDRGK1, DUOX2, DUOXA2, DYNC2H1, DYNC2I1, DYNC2I2, EWSR1, FLNA, FOXE1, FSHR, HESX1, IFT80, INSR, ITGA6, ITGB4, IYD, LHX3, LHX4, LIPA, LMOD1, LRP5, MNX1,
MYH11, MYLK, MYO5B, NKX2-1, NKX2-5, NPHS1, PAX8, POLG, POU1F1, PRKCSH, PROP1, RRM2B, SAR1B, SEC63, SLC26A2, SLC26A3, SLC26A4, SLC2A2, SLC5A1, SLC5A5, SLC9A3, SPINT2, STX3, TCTN2, TG,
THRA, THRB, TPO, TRIP11, TRMU, TSHB, TSHR, TTC7A, TYMP, WDR35, WT1, ZEB2
